# negative regulation of eye photoreceptor cell development (GO:0042480)

Organism: Drosophila melanogaster
Source: FlyEnrichr library GO Biological Process GeneRIF Predicted zscore
Set type: genes predicted for the term from their co-expression with genes already linked to it

Genes (47):
- 18w (18 wheeler)
- bowl (brother of odd with entrails limited)
- Cbp80 (cap binding protein 80)
- Cep135 (Centrosomal protein 135kDa)
- Chro (Chromator)
- ci (cubitus interruptus)
- ck (crinkled)
- CtBP (C-terminal Binding Protein)
- Delta (delta)
- Dlish (Dachs ligand with SH3s)
- dlp (dally-like)
- ds (dachsous)
- ec (echinus)
- ed (echinoid)
- egg (eggless)
- Eogt (EGF-domain O-GlcNAc transferase)
- exd (extradenticle)
- fj (four-jointed)
- ft (fat)
- fz (frizzled)
- gammaTub23C (gamma-Tubulin at 23C)
- glo (glorund)
- heph (hephaestus)
- ihog (interference hedgehog)
- Inx2 (Innexin 2)
- Inx3 (Innexin 3)
- jing (jing)
- Lac (Lachesin)
- mav (maverick)
- mth (methuselah)
- N (Notch)
- Prp40 (pre-mRNA processing factor 40)
- pzg (putzig)
- rump (rumpelstiltskin)
- sdk (sidekick)
- shg (shotgun)
- sinu (sinuous)
- smo (smoothened)
- tgo (tango)
- tkv (thickveins)
- Tollo (tollo)
- trn (tartan)
- uif (uninflatable)
- Utx (Utx histone demethylase)
- wg (wingless)
- wls (wntless)
- Wnt5 (Wnt oncogene analog 5)
